mylk
Homo sapiens, Harmonizome dataset GeneRIF Biological Term Annotations

myosin light chain kinase. This gene, a muscle member of the immunoglobulin gene superfamily, encodes myosin light chain kinase which is a calcium/calmodulin dependent enzyme. This kinase phosphorylates myosin regulatory light chains to facilitate myosin interaction with actin filaments to produce contractile activity. This gene encodes both smooth muscle and nonmuscle isoforms. In addition, using a separate promoter in an intron in the 3' region, it encodes telokin, a small protein identical in sequence to the C-terminus of myosin light chain kinase, that is independently expressed in smooth muscle and functions to stabilize unphosphorylated myosin filaments. A pseudogene is located on the p arm of chromosome 3. Four transcript variants that produce four isoforms of the calcium/calmodulin dependent enzyme have been identified as well as two transcripts that produce two isoforms of telokin. Additional variants have been identified but lack full length transcripts. [provided by RefSeq, Jul 2008] (NCBI Entrez Gene Database, 4638)

Set type: biological term
Association: gene-biological term associations from literature-supported statements describing functions of genes
Measurement: association by literature curation

Genes (4):
- BRINP3 (BMP/retinoic acid inducible neural specific 3)
- MYL9 (myosin light chain 9)
- MYLK (myosin light chain kinase)
- MYLK2 (myosin light chain kinase 2)
